Organism: Candidozyma auris
Source: Gene Ontology annotations
Aspect: biological process
Evidence codes: IEA electronic annotation

Genes annotated directly: acts upstream of or within, IEA (16):
CJI97_003919, CJI97_003480, B9J08_003846, CJI97_004116, CJI97_002540, B9J08_005363, B9J08_001923, CJI97_001173, B9J08_003405, B9J08_003905, B9J08_001430, B9J08_003098, B9J08_000193, B9J08_001879, CJI97_003171, CJI97_002584

Further genes annotated to more specific terms (18):
B9J08_000393, B9J08_000754, B9J08_000942, B9J08_001623, B9J08_002145, B9J08_002943, B9J08_003116, B9J08_003485, B9J08_003890, B9J08_004323, B9J08_005365, B9J08_005481, CJI97_000352, CJI97_002618, CJI97_003188, CJI97_004798, CJI97_004863, CJI97_005446

GO term: methylation
The process in which a methyl group is covalently attached to a molecule.
Identifier: GO:0032259
Parent terms: is a metabolic process
Child terms with annotated genes: macromolecule methylation (21)
